Disease: congenital fibrosis of the extraocular muscles
Species: Danio rerio
Database: Alliance of Genome Resources disease annotations
Description: An ocular motility disease that is characterized by the inability to move the eyes in certain directions, droopy eyelids and eyes that are fixed in an abnormal position.
Identifier: DOID:0080143
Synonyms: CFEOM; congenital external ophthalmoplegia; congenital fibrosis of extraocular muscles; congenital fibrosis syndrome; congenital ophthalmoplegia; general fibrosis syndrome
Parent terms: is a physical disorder; is a ocular motility disease; is a ophthalmoplegia; is a Fibrosis
Child terms with annotated genes: congenital fibrosis of the extraocular muscles 1 (1); congenital fibrosis of the extraocular muscles 2 (1)
Evidence codes: IEA electronic annotation

Associated genes (10):
- ackr3a (atypical chemokine receptor 3a): implicated via orthology, IEA based on ACKR3 (Hsa)
- ackr3b (atypical chemokine receptor 3b): implicated via orthology, IEA based on ACKR3 (Hsa)
- kif21a (kinesin family member 21A): implicated via orthology, IEA based on Kif21a (Mmu)
- tubb2 (tubulin, beta 2A class IIa): implicated via orthology, IEA based on TUB2 (Sce)
- tubb2b (tubulin, beta 2b): implicated via orthology, IEA based on TUB2 (Sce)
- tubb4ba (tubulin, beta 4B class IVba): implicated via orthology, IEA based on TUB2 (Sce)
- tubb4bb (tubulin, beta 4B class IVbb): implicated via orthology, IEA based on TUB2 (Sce)
- tubb4bl (tubulin, beta 4B class IVb-like): implicated via orthology, IEA based on TUB2 (Sce)
- tubb5 (tubulin, beta 5): implicated via orthology, IEA based on TUB2 (Sce)
- zgc:65894 (zgc:65894): implicated via orthology, IEA based on TUB2 (Sce)

Further genes annotated to more specific terms (1):
- phox2a (paired like homeobox 2A)
